# Crouch gait

Organism: Homo sapiens
Source: Human Phenotype Ontology gene annotations

A gait disturbance that is characterized by excessive ankle dorsiflexion, knee and hip flexion during the stance phase.

Genes with this phenotype in their diseases (1):
- FZR1 (fizzy and cell division cycle 20 related 1): developmental and epileptic encephalopathy 109 (OMIM:620145, 1/3)

Identifier: HP:0025682
Parent terms: is a Gait disturbance
